Tuberculosis
Homo sapiens, Enrichr library PheWeb 2019

Set type: genes mapped to variants associated with a trait
Resource: http://pheweb.sph.umich.edu/

Genes (16):
EML1, ETNK1, RELL1, MBP, PROSER2, MEAK7, MCPH1, FSTL5, PPP1R9A, GPC5, SLITRK5, PCDH9, BICC1, TSPYL5, PRKG1, HTR1A
